positive regulation of adherens junction organization
Rattus norvegicus, Gene Ontology annotations

Any process that activates or increases the frequency, rate or extent of adherens junction organization.

Identifier: GO:1903393
Synonyms: positive regulation of adherens junction assembly and maintenance; positive regulation of adherens junction organisation; up regulation of adherens junction assembly and maintenance; up regulation of adherens junction organisation; up regulation of adherens junction organization; up-regulation of adherens junction assembly and maintenance
Parent terms: is a positive regulation of cellular component organization; is a regulation of adherens junction organization
Regulates: positively regulates adherens junction organization
Aspect: biological process
Evidence codes: IBA biological aspect of ancestor; ISO sequence orthology

Genes annotated directly (2):
- Add1 (adducin 1): involved in, IBA; ISO
- Ptpn23 (protein tyrosine phosphatase, non-receptor type 23): involved in, ISO
